Relations of Homo sapiens FAM241B in curated interaction databases, through Pathway Commons

FAM241B interacts with ACKR2 (BioGRID) [PMID 33961781]; ADORA2B (BioGRID) [PMID 33961781]; ADRA1A (IntAct/BioGRID) [PMID 28298427]; APLNR (BioGRID) [PMID 33961781]; ARL6IP5 (BioGRID) [PMID 33961781]; ATP1B3 (IntAct/BioGRID) [PMID 26186194, 28514442, 33961781]; ATP5F1C (BioGRID) [PMID 33961781]; ATP5PB (BioGRID) [PMID 33961781]; ATP6V0C (IntAct/BioGRID) [PMID 28514442, 33961781]; BIK (IntAct/BioGRID) [PMID 32296183]; BLCAP (IntAct/BioGRID) [PMID 32296183]; BNIP3 (IntAct/BioGRID) [PMID 32296183]; C5AR1 (BioGRID) [PMID 33961781]; CCDC47 (BioGRID) [PMID 35271311]; CCR3 (BioGRID) [PMID 33961781]; CD3E (IntAct/BioGRID) [PMID 26186194, 28514442, 33961781]; CD63 (BioGRID) [PMID 33961781]; CD79A (IntAct/BioGRID) [PMID 32296183]; CGRRF1 (IntAct/BioGRID) [PMID 32296183]; CHRM3 (IntAct/BioGRID) [PMID 28514442]; CISD2 (IntAct/BioGRID) [PMID 32296183]; CMKLR1 (BioGRID) [PMID 33961781]; ERBB2 (IntAct/BioGRID) [PMID 31980649]; ERBB3 (IntAct/BioGRID) [PMID 31980649]; ERBB4 (IntAct/BioGRID) [PMID 31980649].
FAM241B interacts with F2RL1 (BioGRID) [PMID 33961781]; FADS3 (IntAct/BioGRID) [PMID 28514442]; FAM241A (BioGRID) [PMID 33961781]; FPR2 (BioGRID) [PMID 33961781]; FSHR (IntAct/BioGRID) [PMID 28514442]; GABRE (IntAct/BioGRID) [PMID 26186194, 28514442]; GPR35 (BioGRID) [PMID 33961781]; GPR45 (BioGRID) [PMID 33961781]; HCST (BioGRID) [PMID 33961781]; HSD17B11 (IntAct/BioGRID) [PMID 32296183]; HTR2C (IntAct/BioGRID) [PMID 28514442]; HTR3A (IntAct/BioGRID) [PMID 28514442]; HTR3C (IntAct/BioGRID) [PMID 26186194, 28514442]; IFITM3 (IntAct/BioGRID) [PMID 30833792, 34709727]; IPPK (IntAct/BioGRID) [PMID 28514442, 33961781]; KASH5 (IntAct/BioGRID) [PMID 32296183]; KCNJ10 (BioGRID) [PMID 33961781]; LPAR1 (IntAct/BioGRID) [PMID 26186194, 28514442, 33961781]; LPAR2 (BioGRID) [PMID 33961781]; MAS1 (IntAct/BioGRID) [PMID 28514442]; MOSPD1 (IntAct/BioGRID) [PMID 32296183]; MTNR1A (IntAct/BioGRID) [PMID 26514267]; OTUD4 (BioGRID) [PMID 31138677]; P2RY8 (BioGRID) [PMID 33961781]; PALS1 (IntAct) [PMID 33845483].
FAM241B interacts with PILRB (BioGRID) [PMID 33961781]; PRRT1 (BioGRID) [PMID 33961781]; REEP4 (IntAct/BioGRID) [PMID 32296183]; REEP5 (IntAct/BioGRID) [PMID 28514442, 33961781]; REEP6 (BioGRID) [PMID 33961781]; RETREG3 (BioGRID) [PMID 33961781]; RNF185 (IntAct/BioGRID) [PMID 32296183]; RNF4 (BioGRID) [PMID 29180619]; RNF5 (IntAct/BioGRID) [PMID 32296183]; RTN3 (BioGRID) [PMID 33961781]; RTN4 (BioGRID) [PMID 33961781]; S1PR1 (BioGRID) [PMID 33961781]; S1PR4 (BioGRID) [PMID 33961781]; SCN3B (IntAct/BioGRID) [PMID 32296183]; SGCD (IntAct/BioGRID) [PMID 26186194, 28514442]; SGCZ (BioGRID) [PMID 33961781]; SLC10A1 (IntAct/BioGRID) [PMID 32296183]; SLC39A11 (HPRD) [PMID 11591653]; SLC7A1 (IntAct/BioGRID) [PMID 32296183]; SUSD6 (IntAct/BioGRID) [PMID 32296183]; SYNE4 (IntAct/BioGRID) [PMID 25416956]; TM4SF20 (IntAct/BioGRID) [PMID 28514442]; TM4SF5 (BioGRID) [PMID 33961781]; TMEM170A (BioGRID) [PMID 33961781]; TMEM208 (BioGRID) [PMID 33961781].
FAM241B interacts with TMEM234 (IntAct/BioGRID) [PMID 32296183]; TMPRSS11B (IntAct/BioGRID) [PMID 28514442]; TMX2 (IntAct/BioGRID) [PMID 32296183]; TPRA1 (IntAct/BioGRID) [PMID 28514442]; TRHR (IntAct/BioGRID) [PMID 32296183]; TSPAN1 (BioGRID) [PMID 33961781]; TSPAN15 (BioGRID) [PMID 33961781]; TSPAN2 (BioGRID) [PMID 33961781]; TSPAN8 (BioGRID) [PMID 33961781]; TYROBP (BioGRID) [PMID 33961781]; VIPR1 (BioGRID) [PMID 33961781]; VIPR2 (IntAct/BioGRID) [PMID 28514442, 33961781]; WLS (IntAct) [PMID 28734904, 31286866]; ZACN (IntAct/BioGRID) [PMID 26186194, 28514442]; ZDHHC11 (BioGRID) [PMID 33961781]; ZDHHC15 (IntAct/BioGRID) [PMID 32296183].